metallocarboxypeptidase activity
Xenopus laevis, Gene Ontology annotations

Catalysis of the hydrolysis of a single C-terminal amino acid residue from a polypeptide chain by a mechanism in which water acts as a nucleophile, one or two metal ions hold the water molecule in place, and charged amino acid side chains are ligands for the metal ions.

Identifier: GO:0004181
Parent terms: is a carboxypeptidase activity; is a metalloexopeptidase activity
Aspect: molecular function
Evidence codes: IEA electronic annotation; ISS sequence or structural similarity

Genes annotated directly (1):
- agtpbp1.L (ATP/GTP binding carboxypeptidase 1 L homeolog): enables, IEA; ISS

Genes annotated directly: enables, IEA (28):
aebp1.L agbl1.L agbl1.S agbl2.L agbl5.L agbl5.S agtpbp1.S cpa1.L cpa1.S cpa6.L cpa6.S cpb1.S cpb2.L cpb2.S cpd.L cpe.L cpe.S cpm.L cpm.S cpn1.S cpo.2.L cpo.3.L cpo.L cpxm1.L cpxm2.L
cpxm2.S cpz.S naalad2.L
